Compounds and their targets, Probes & Drugs
Organism: Homo sapiens

MPD3: REP (biochemical pActivity 7.29; cellular pActivity 6.83)
Indole-4-carboxaldehyde: REP (biochemical pActivity 7.3)
CDD-1976: REP (biochemical pActivity 7.38)
MPD2: REP (biochemical pActivity 7.39; cellular pActivity 6.96)
MPD1: REP (biochemical pActivity 7.41; cellular pActivity 6.9)
MAT-POS-e194df51-1: REP (biochemical pActivity 7.43)
MPD4: REP (biochemical pActivity 7.44; cellular pActivity 7.44)
MPD5: REP (biochemical pActivity 7.44; cellular pActivity 7.44)
MPD7: REP (biochemical pActivity 7.46; cellular pActivity 7.46)
YH-53: REP (biochemical pActivity 7.47); 1A (biochemical pActivity 8.0)
compound 17 [PMID: 33655614]: REP (biochemical pActivity 7.47; cellular pActivity 7.47)
HK370: REP (biochemical pActivity 7.51)
MPD9: REP (biochemical pActivity 7.51; cellular pActivity 7.51)
Polycarpine (hydrochloride): REP (biochemical pActivity 7.52)
MPD8: REP (biochemical pActivity 7.62; cellular pActivity 7.62)
ensitrelvir: REP (biochemical pActivity 7.64); TMPRSS2 (biochemical pActivity 6.43)
MPI60: REP (biochemical pActivity 7.66; cellular pActivity 7.06)
SARS-CoV-2 3CLpro-IN-13: REP (biochemical pActivity 7.68); 1A (biochemical pActivity 6.42)
compound 25 [PMID: 35439007]: REP (biochemical pActivity 7.72); RAMAC (biochemical pActivity 4.28)
compound 21 [PMID: 33786375]: REP (biochemical pActivity 7.75)
MI-30: REP (biochemical pActivity 7.76; cellular pActivity 6.19)
NK01-63: REP (biochemical pActivity 7.8)
MI-09: REP (biochemical pActivity 7.82; cellular pActivity 6.57); 1A (biochemical pActivity 7.82)
MI-06: REP (biochemical pActivity 7.84)
abimtrelvir: REP (biochemical pActivity 7.85)
example 18 [WO2022013684]: REP (biochemical pActivity 7.85)
MI-05: REP (biochemical pActivity 7.88)
MI-11: REP (biochemical pActivity 7.88)
MI-14: REP (biochemical pActivity 7.89; cellular pActivity 6.55)
MI-13: REP (biochemical pActivity 7.91)
MI-28: REP (biochemical pActivity 8.04)
TO507: REP (biochemical pActivity 8.06)
leritrelvir: REP (biochemical pActivity 8.09)
TKB245: REP (biochemical pActivity 8.1)
MI-21: REP (biochemical pActivity 8.12)
example 10 [WO2022129953]: REP (biochemical pActivity 8.2)
YH-53: REP (biochemical pActivity 8.22)
compound 26 [PMID: 39453309]: REP (biochemical pActivity 8.22)
PF-07957472: REP (biochemical pActivity 8.35)
ANTIPAIN: REP (biochemical pActivity 8.52); OPB (inhibitor; covalent)
